dorsal fin morphogenesis
Danio rerio, Gene Ontology annotations

The process in which the anatomical structures of the dorsal fin are generated and organized. A dorsal fin is an unpaired medial fin on the dorsal aspect of fish that provides lateral stability while swimming. Generally fish have one or two dorsal fins.

Identifier: GO:0035142
Parent terms: is a medial fin morphogenesis; part of dorsal fin development
Aspect: biological process
Evidence codes: IMP mutant phenotype

Genes annotated directly (1):
- cdh2 (cadherin 2, type 1, N-cadherin (neuronal)): acts upstream of or within, IMP PMID:15108318
